PMC9051620-mmc6.xlsx-B Disease Gene lists-Tamaresis 2014 allAb DOWN 566
Homo sapiens, Enrichr library Rummagene signatures

Study: PMC9051620
Set type: gene sets mined from supplementary tables of open-access papers
Resource: https://rummagene.com/

Labelled down (483):
SWAP70 LYZ USP1 PHACTR2 RAB12 GDI2 ATP6V1C2 ZNF277 IL6ST EIF3A CCDC88A USP48 ARIH1 ATR ODF2L SETSIP EIF5 KANSL1L PPIG CNOT7 PLA2G12A ATP6V1A ITGA6 FBXW2 B4GALT4
MYOF RAB27A EPB41L2 HSP90B1 MIMS2 RSPRY1 GLUD1 KRIT1 TRAPPC13 WDR48 DHFR SLC30A5 HACD3 DPH3 RPA1 DIS3L PHKB USP47 MSH6 HNRNPH1 NAA15 NFE2L2 CTNNB1 ZC3H7A DDX18
KRR1 MASTL NUCKS1 SPTLC2 ARID4B OGFOD1 BLOC1S6 SRSF11 POGLUT3 KPNB1 FBN1 FAM204A SSRP1 NUS1 MEF2A CDC5L KBTBD7 ANP32A DNM1L TRIP4 CBX3 GNAQ NEMF TRAPPC11 RIT1
PTP4A2 DDX50 TARS1 DSG2 CNOT8 TNFSF10 PPID GRAMD1C HERPUD2 UBE2H SPATA7 CDC50A LYRM2 UPF3A CHURC1 IPO7 RPRD1A TAF11 LZIC VPS35 B3GALNT1 CAST YIPF5 JAK1 DIO2
HSPH1 SKIC3 BBX PRPF39 SEC22C RPAP3 RBBP6 RYK ERCC5 FAM120A YWHAB ARHGAP18 UBXN4 SNX2 FAP AASDHPPT CCDC186 NNT LARP4B GART SNW1 SNTN FNTA SMAD4 OSBPL1A
GGNBP2 ITFG1 INTU TMEM87B PAPSS2 EZR PALM2AKAP2 TMEM181 PPP2R5C GPAM SINHCAF RAD50 BBOF1 DYNC1LI2 HDGFL3 PLRG1 SBDS HNRNPR UBXN7 CDC27 SS18 WASF2 POLD3 SLC25A36 DIS3
PTPN11 URI1 NT5E MTUS1 APPL1 HSPA4 STAG2 SPEN BCLAF1 LAMB1 SLAIN2 VIRMA M6PR TACC1 SMARCA1 NBN TCF4 SNX5 SRGAP2 PALLD DCAF7 KPNA3 RCN2 HSPA8 COG3
RABEP1 CALU LDAH KLHL9 GAPVD1 DDX3X CERT1 SSB ACTR2 SMCHD1 UBE2W SGK3 ZNF148 ANKIB1 PLCB4 ZNF235 ZNF420 DCAF6 CEP43 ELP2 PSMD1 PAPOLA MCOLN3 ZNF397 HPS5
AP3B1 MTIF2 TTC8 FNDC3B PGM2L1 IMPACT DHX40 MRPS14 PTPN4 IFIT3 SMG1 RIOK3 MTPAP PLOD2 RPGRIP1L PKP4 SPAG9 PRSS12 RAB1A ATMIN BIVM TMEM17 GALNT1 ITGB1 MYH10
PPP1R12A RSF1 SPATS2 GLUD2 NBR1 ELF1 SLC39A6 SDC2 YTHDC2 ENPP5 CEP83 SUPT20H TCAF1 ADAMTS6 SET IL13RA1 USP34 XAF1 CKAP5 KIF21A CFAP36 POLI OXR1 PIK3C2A PPP2R5E
PGM3 THUMPD3 ARL6IP5 INTS6 HIP1 ZKSCAN1 LYPLA1 SYNJ2 ZNF146 GSAP SMC3 IPO11 CAPN7 SLC37A3 IL33 ZNF25 CEP57 AHCYL1 ASAH1 DHX29 HNRNPDL CTSO XRN2 VCAN IFT74
METAP2 PBDC1 NLK TNPO1 G2E3 SCARB2 RAD21 NUFIP2 IKBIP WDR19 CALD1 PIK3CA KIZ CIPC IGF2R UPF3B MED1 BRCC3 ZFP90 PPAT DHX15 RHOQ TRAPPC6B RECQL HSP90AB1
EIF4G3 MAP4K5 NCBP1 AIMP1 CAP2 PNPT1 ORMDL1 ESF1 UPF2 NRBF2 BAG5 TRMT6 SLF1 SMARCA5 NUCB2 ITPR2 LSG1 LGALS8 CEP70 CALM1 DCDC2 WAC TMED2 VPS54 FBXO9
MRS2 ASPH MPHOSPH10 KMT2E SRPK2 RBM25 CUL4A RANBP9 FAM20B DZIP3 ANKRD13C PTGR3 CCZ1B OGT RARS2 SRSF1 CRK USP16 BUB3 TTC3 ITPRIPL2 SMARCC1 SEPTIN11 FER ABRAXAS1
ZMYM4 PIBF1 GNL2 ZMYND11 C8orf44-SGK3 MED13L DNAJB14 TIA1 RBBP5 ELP1 KLHDC10 PCYOX1 HIBADH TGS1 DRC11 MNDA TTF1 MYO1B INTS7 COA7 PCSK5 UBE2J1 TAB2 ITSN1 TUG1
SERBP1 CADM1 CCZ1 MARF1 AGR3 BRD7 PEG3 ANKRD11 NT5DC1 SYNJ2BP JMJD1C COG6 TOR1AIP1 DPH3P1 RSRC2 MARCHF7 CFI HSDL2 KCTD20 FKBP14 ZNF23 MBNL1 RIOX2 FOXN3 FGFR1OP2
WASL NPEPPS MBD4 MATR3 NIP7 MIB1 FRYL HSPD1 ATP6V1D TRIM24 UFL1 GOLIM4 PTPRF RSL1D1 MAN2A1 PRP4K ABAT DHFR2 ELOVL6 CDC16 LPIN1 PNRC2 BTBD7 ATP6V1C1 USP46
HSP90B2P ATG5 ZNF24 EFHC1 ABHD2 TFAM GALNT7 ANP32CP UTP23 ALDH1A1 RCBTB1 YWHAZ PPWD1 PTER SMURF2 SRP72 MOB1A DBT GCNT1 TMEM144 AIDA EPRS1 SYNCRIP MTERF2 EBAG9
UGT8 MRPS10 NIPBL TTL NUDT21 HSPA9 PYHIN1 ERBIN EDRF1 LOX THOC2 IQGAP1 RNF14 DNAJC10 CAPRIN2 ECPAS ZNF22 TXLNG ARFGEF2 EZH2 MPHOSPH9 SCFD1 ZNF655 CCT2 POGK
CAT DCUN1D4 SPATA18 BBS2 ATP2B1 MTMR2 HSP90AB3P LLPH
